Organism: Homo sapiens
Source: miEAA, GO Annotations indirect mature

microRNAs (741):
hsa-let-7a-5p, hsa-let-7c-5p, hsa-let-7e-5p, hsa-let-7f-5p, hsa-miR-1-3p, hsa-miR-101-3p, hsa-miR-103a-2-5p, hsa-miR-103a-3p, hsa-miR-106a-5p, hsa-miR-106b-5p, hsa-miR-107, hsa-miR-10a-3p, hsa-miR-10a-5p, hsa-miR-10b-5p, hsa-miR-1178-3p, hsa-miR-1179, hsa-miR-1199-3p, hsa-miR-1205, hsa-miR-1226-3p, hsa-miR-1228-3p, hsa-miR-122b-5p, hsa-miR-1237-5p, hsa-miR-124-3p, hsa-miR-1247-3p, hsa-miR-1249-5p,
hsa-miR-1250-3p, hsa-miR-1257, hsa-miR-125a-5p, hsa-miR-125b-2-3p, hsa-miR-125b-5p, hsa-miR-1266-3p, hsa-miR-1266-5p, hsa-miR-127-5p, hsa-miR-1273h-5p, hsa-miR-1279, hsa-miR-128-1-5p, hsa-miR-128-2-5p, hsa-miR-128-3p, hsa-miR-1281, hsa-miR-1285-3p, hsa-miR-1286, hsa-miR-1288-5p, hsa-miR-129-5p, hsa-miR-1292-3p, hsa-miR-1301-3p, hsa-miR-1304-3p, hsa-miR-1306-5p, hsa-miR-1307-3p, hsa-miR-130a-3p, hsa-miR-130b-3p,
hsa-miR-132-3p, hsa-miR-133a-5p, hsa-miR-133b, hsa-miR-134-5p, hsa-miR-135a-5p, hsa-miR-135b-5p, hsa-miR-137-3p, hsa-miR-140-5p, hsa-miR-141-5p, hsa-miR-142-3p, hsa-miR-143-5p, hsa-miR-144-5p, hsa-miR-145-5p, hsa-miR-1470, hsa-miR-148a-3p, hsa-miR-148a-5p, hsa-miR-148b-3p, hsa-miR-148b-5p, hsa-miR-149-3p, hsa-miR-149-5p, hsa-miR-150-5p, hsa-miR-152-3p, hsa-miR-153-5p, hsa-miR-155-5p, hsa-miR-15a-5p,
hsa-miR-15b-5p, hsa-miR-16-5p, hsa-miR-17-3p, hsa-miR-17-5p, hsa-miR-181a-3p, hsa-miR-181a-5p, hsa-miR-181b-5p, hsa-miR-181c-3p, hsa-miR-181d-3p, hsa-miR-1825, hsa-miR-1827, hsa-miR-183-5p, hsa-miR-185-3p, hsa-miR-185-5p, hsa-miR-186-3p, hsa-miR-186-5p, hsa-miR-187-5p, hsa-miR-188-5p, hsa-miR-18a-5p, hsa-miR-1908-3p, hsa-miR-1909-3p, hsa-miR-191-5p, hsa-miR-1910-3p, hsa-miR-1913, hsa-miR-192-5p,
hsa-miR-193a-5p, hsa-miR-193b-3p, hsa-miR-194-5p, hsa-miR-195-5p, hsa-miR-197-3p, hsa-miR-1972, hsa-miR-1976, hsa-miR-198, hsa-miR-199a-5p, hsa-miR-199b-5p, hsa-miR-19a-3p, hsa-miR-19b-3p, hsa-miR-203a-3p, hsa-miR-203b-5p, hsa-miR-204-5p, hsa-miR-205-5p, hsa-miR-206, hsa-miR-20a-5p, hsa-miR-20b-3p, hsa-miR-20b-5p, hsa-miR-21-5p, hsa-miR-210-3p, hsa-miR-2115-3p, hsa-miR-2116-5p, hsa-miR-212-5p,
hsa-miR-214-3p, hsa-miR-215-5p, hsa-miR-216a-3p, hsa-miR-216a-5p, hsa-miR-218-2-3p, hsa-miR-218-5p, hsa-miR-219b-3p, hsa-miR-22-5p, hsa-miR-221-3p, hsa-miR-221-5p, hsa-miR-222-3p, hsa-miR-223-3p, hsa-miR-224-3p, hsa-miR-23b-3p, hsa-miR-2467-3p, hsa-miR-25-3p, hsa-miR-25-5p, hsa-miR-26a-5p, hsa-miR-26b-5p, hsa-miR-27a-3p, hsa-miR-27b-3p, hsa-miR-28-5p, hsa-miR-296-3p, hsa-miR-296-5p, hsa-miR-298,
hsa-miR-29a-3p, hsa-miR-29c-3p, hsa-miR-301a-3p, hsa-miR-301b-3p, hsa-miR-302a-3p, hsa-miR-302b-3p, hsa-miR-302b-5p, hsa-miR-302c-3p, hsa-miR-302c-5p, hsa-miR-302d-3p, hsa-miR-302d-5p, hsa-miR-302e, hsa-miR-302f, hsa-miR-30a-3p, hsa-miR-30a-5p, hsa-miR-30b-3p, hsa-miR-30b-5p, hsa-miR-30c-1-3p, hsa-miR-30c-2-3p, hsa-miR-30c-5p, hsa-miR-30d-3p, hsa-miR-30d-5p, hsa-miR-30e-3p, hsa-miR-31-3p, hsa-miR-3116,
hsa-miR-3127-3p, hsa-miR-3133, hsa-miR-3134, hsa-miR-3137, hsa-miR-3138, hsa-miR-3143, hsa-miR-3145-5p, hsa-miR-3152-3p, hsa-miR-3156-3p, hsa-miR-3160-3p, hsa-miR-3160-5p, hsa-miR-3162-3p, hsa-miR-3163, hsa-miR-3175, hsa-miR-3180, hsa-miR-3180-3p, hsa-miR-3180-5p, hsa-miR-3183, hsa-miR-3184-5p, hsa-miR-3187-5p, hsa-miR-3189-5p, hsa-miR-3194-5p, hsa-miR-3196, hsa-miR-32-5p, hsa-miR-3202,
hsa-miR-320a-3p, hsa-miR-323a-5p, hsa-miR-324-3p, hsa-miR-329-5p, hsa-miR-330-3p, hsa-miR-330-5p, hsa-miR-331-3p, hsa-miR-335-3p, hsa-miR-335-5p, hsa-miR-338-3p, hsa-miR-338-5p, hsa-miR-33a-3p, hsa-miR-340-3p, hsa-miR-340-5p, hsa-miR-345-3p, hsa-miR-346, hsa-miR-34a-5p, hsa-miR-34b-3p, hsa-miR-34c-5p, hsa-miR-3529-3p, hsa-miR-3609, hsa-miR-361-3p, hsa-miR-3613-3p, hsa-miR-3616-5p, hsa-miR-3619-5p,
hsa-miR-3646, hsa-miR-3648, hsa-miR-3655, hsa-miR-3665, hsa-miR-3666, hsa-miR-3667-3p, hsa-miR-3668, hsa-miR-367-3p, hsa-miR-3672, hsa-miR-3675-5p, hsa-miR-3681-3p, hsa-miR-3682-5p, hsa-miR-3689a-3p, hsa-miR-3689b-3p, hsa-miR-3689c, hsa-miR-3689d, hsa-miR-3690, hsa-miR-3691-3p, hsa-miR-370-5p, hsa-miR-3714, hsa-miR-371a-5p, hsa-miR-371b-5p, hsa-miR-372-3p, hsa-miR-372-5p, hsa-miR-373-3p,
hsa-miR-373-5p, hsa-miR-374a-3p, hsa-miR-374a-5p, hsa-miR-375-3p, hsa-miR-376c-3p, hsa-miR-377-3p, hsa-miR-378a-3p, hsa-miR-382-3p, hsa-miR-3910, hsa-miR-3922-5p, hsa-miR-3928-3p, hsa-miR-3928-5p, hsa-miR-3929, hsa-miR-3934-3p, hsa-miR-3939, hsa-miR-3941, hsa-miR-3960, hsa-miR-3974, hsa-miR-421, hsa-miR-423-5p, hsa-miR-424-5p, hsa-miR-4254, hsa-miR-4255, hsa-miR-4276, hsa-miR-4279,
hsa-miR-4283, hsa-miR-4284, hsa-miR-4286, hsa-miR-4287, hsa-miR-4290, hsa-miR-4291, hsa-miR-4292, hsa-miR-4295, hsa-miR-4301, hsa-miR-4302, hsa-miR-4305, hsa-miR-4306, hsa-miR-4308, hsa-miR-4310, hsa-miR-4319, hsa-miR-432-5p, hsa-miR-433-3p, hsa-miR-4330, hsa-miR-4425, hsa-miR-4426, hsa-miR-4433a-3p, hsa-miR-4434, hsa-miR-4436b-3p, hsa-miR-4440, hsa-miR-4446-5p,
hsa-miR-4448, hsa-miR-4454, hsa-miR-4455, hsa-miR-4457, hsa-miR-4460, hsa-miR-4467, hsa-miR-4468, hsa-miR-4469, hsa-miR-4476, hsa-miR-4477a, hsa-miR-4477b, hsa-miR-4478, hsa-miR-4480, hsa-miR-4485-5p, hsa-miR-4487, hsa-miR-4488, hsa-miR-4489, hsa-miR-4490, hsa-miR-4497, hsa-miR-4510, hsa-miR-4516, hsa-miR-4517, hsa-miR-4518, hsa-miR-451b, hsa-miR-4520-3p,
hsa-miR-4524a-3p, hsa-miR-4524a-5p, hsa-miR-4524b-5p, hsa-miR-4530, hsa-miR-4534, hsa-miR-4535, hsa-miR-454-3p, hsa-miR-455-3p, hsa-miR-4632-3p, hsa-miR-4632-5p, hsa-miR-4638-5p, hsa-miR-4639-5p, hsa-miR-4643, hsa-miR-4644, hsa-miR-4645-5p, hsa-miR-4647, hsa-miR-4649-3p, hsa-miR-4650-5p, hsa-miR-4656, hsa-miR-4660, hsa-miR-4661-3p, hsa-miR-4662b, hsa-miR-4663, hsa-miR-4666b, hsa-miR-4667-3p,
hsa-miR-4670-3p, hsa-miR-4673, hsa-miR-4677-3p, hsa-miR-4677-5p, hsa-miR-4679, hsa-miR-4683, hsa-miR-4685-3p, hsa-miR-4688, hsa-miR-4691-5p, hsa-miR-4694-3p, hsa-miR-4695-3p, hsa-miR-4695-5p, hsa-miR-4696, hsa-miR-4697-5p, hsa-miR-4707-3p, hsa-miR-4707-5p, hsa-miR-4708-3p, hsa-miR-4709-5p, hsa-miR-4711-3p, hsa-miR-4713-5p, hsa-miR-4722-5p, hsa-miR-4723-3p, hsa-miR-4723-5p, hsa-miR-4727-3p, hsa-miR-4728-5p,
hsa-miR-4731-3p, hsa-miR-4731-5p, hsa-miR-4732-3p, hsa-miR-4735-5p, hsa-miR-4736, hsa-miR-4755-5p, hsa-miR-4757-5p, hsa-miR-4758-3p, hsa-miR-4760-3p, hsa-miR-4762-5p, hsa-miR-4766-3p, hsa-miR-4768-3p, hsa-miR-4768-5p, hsa-miR-4772-3p, hsa-miR-4775, hsa-miR-4776-5p, hsa-miR-4777-5p, hsa-miR-4778-3p, hsa-miR-4786-3p, hsa-miR-4786-5p, hsa-miR-4789-3p, hsa-miR-4793-5p, hsa-miR-4794, hsa-miR-4795-5p, hsa-miR-4796-3p,
hsa-miR-4797-5p, hsa-miR-4799-5p, hsa-miR-4801, hsa-miR-4802-5p, hsa-miR-484, hsa-miR-485-5p, hsa-miR-486-3p, hsa-miR-495-3p, hsa-miR-497-5p, hsa-miR-4999-3p, hsa-miR-5006-3p, hsa-miR-5007-3p, hsa-miR-5007-5p, hsa-miR-500a-5p, hsa-miR-501-3p, hsa-miR-5011-3p, hsa-miR-502-3p, hsa-miR-503-5p, hsa-miR-505-5p, hsa-miR-506-3p, hsa-miR-508-5p, hsa-miR-509-3p, hsa-miR-510-5p, hsa-miR-5100, hsa-miR-513a-5p,
hsa-miR-513b-5p, hsa-miR-513c-5p, hsa-miR-514b-5p, hsa-miR-5186, hsa-miR-5189-5p, hsa-miR-518d-5p, hsa-miR-518e-5p, hsa-miR-518f-5p, hsa-miR-5190, hsa-miR-5192, hsa-miR-5193, hsa-miR-5195-3p, hsa-miR-519a-3p, hsa-miR-519a-5p, hsa-miR-519b-3p, hsa-miR-519b-5p, hsa-miR-519c-3p, hsa-miR-519c-5p, hsa-miR-519d-3p, hsa-miR-520a-3p, hsa-miR-520a-5p, hsa-miR-520b-3p, hsa-miR-520c-3p, hsa-miR-520c-5p, hsa-miR-520d-3p,
hsa-miR-520e-3p, hsa-miR-520f-3p, hsa-miR-520f-5p, hsa-miR-522-3p, hsa-miR-522-5p, hsa-miR-523-5p, hsa-miR-525-5p, hsa-miR-526a-5p, hsa-miR-526b-3p, hsa-miR-532-3p, hsa-miR-532-5p, hsa-miR-544a, hsa-miR-545-3p, hsa-miR-548a-5p, hsa-miR-548ab, hsa-miR-548ad-5p, hsa-miR-548ae-5p, hsa-miR-548ah-5p, hsa-miR-548ak, hsa-miR-548am-5p, hsa-miR-548ap-5p, hsa-miR-548aq-5p, hsa-miR-548ar-5p, hsa-miR-548as-3p, hsa-miR-548as-5p,
hsa-miR-548au-5p, hsa-miR-548av-3p, hsa-miR-548ay-5p, hsa-miR-548az-5p, hsa-miR-548b-5p, hsa-miR-548bb-5p, hsa-miR-548c-3p, hsa-miR-548c-5p, hsa-miR-548d-5p, hsa-miR-548g-3p, hsa-miR-548h-5p, hsa-miR-548i, hsa-miR-548j-5p, hsa-miR-548n, hsa-miR-548o-5p, hsa-miR-548t-5p, hsa-miR-548u, hsa-miR-548v, hsa-miR-548w, hsa-miR-548y, hsa-miR-551b-5p, hsa-miR-553, hsa-miR-558, hsa-miR-5582-5p, hsa-miR-5583-3p,
hsa-miR-5584-5p, hsa-miR-5587-3p, hsa-miR-5589-3p, hsa-miR-559, hsa-miR-561-3p, hsa-miR-561-5p, hsa-miR-5691, hsa-miR-5692a, hsa-miR-5693, hsa-miR-5698, hsa-miR-5699-5p, hsa-miR-5703, hsa-miR-573, hsa-miR-574-5p, hsa-miR-580-5p, hsa-miR-584-5p, hsa-miR-590-3p, hsa-miR-603, hsa-miR-604, hsa-miR-605-3p, hsa-miR-605-5p, hsa-miR-6076, hsa-miR-6077, hsa-miR-6079, hsa-miR-6081,
hsa-miR-6085, hsa-miR-612, hsa-miR-6127, hsa-miR-6129, hsa-miR-6130, hsa-miR-6132, hsa-miR-6133, hsa-miR-6134, hsa-miR-615-3p, hsa-miR-615-5p, hsa-miR-616-3p, hsa-miR-616-5p, hsa-miR-6165, hsa-miR-624-3p, hsa-miR-624-5p, hsa-miR-628-3p, hsa-miR-628-5p, hsa-miR-629-3p, hsa-miR-630, hsa-miR-634, hsa-miR-636, hsa-miR-637, hsa-miR-642a-5p, hsa-miR-646, hsa-miR-647,
hsa-miR-6499-3p, hsa-miR-6499-5p, hsa-miR-6502-3p, hsa-miR-6511a-5p, hsa-miR-6515-5p, hsa-miR-6516-3p, hsa-miR-6516-5p, hsa-miR-657, hsa-miR-658, hsa-miR-659-5p, hsa-miR-660-3p, hsa-miR-663a, hsa-miR-664a-5p, hsa-miR-664b-5p, hsa-miR-665, hsa-miR-668-3p, hsa-miR-670-5p, hsa-miR-671-3p, hsa-miR-671-5p, hsa-miR-6718-5p, hsa-miR-6720-3p, hsa-miR-6721-5p, hsa-miR-6722-3p, hsa-miR-6731-5p, hsa-miR-6733-3p,
hsa-miR-6734-3p, hsa-miR-6735-5p, hsa-miR-6736-3p, hsa-miR-6741-3p, hsa-miR-6743-5p, hsa-miR-6744-3p, hsa-miR-6749-3p, hsa-miR-675-5p, hsa-miR-6750-5p, hsa-miR-6751-5p, hsa-miR-6752-3p, hsa-miR-6752-5p, hsa-miR-6753-3p, hsa-miR-6756-3p, hsa-miR-6760-5p, hsa-miR-6762-3p, hsa-miR-6763-3p, hsa-miR-6769b-3p, hsa-miR-6776-3p, hsa-miR-6777-3p, hsa-miR-6778-3p, hsa-miR-6779-5p, hsa-miR-6780a-3p, hsa-miR-6780a-5p, hsa-miR-6781-5p,
hsa-miR-6785-3p, hsa-miR-6785-5p, hsa-miR-6787-3p, hsa-miR-6788-5p, hsa-miR-6789-5p, hsa-miR-6791-5p, hsa-miR-6792-3p, hsa-miR-6793-3p, hsa-miR-6795-5p, hsa-miR-6797-3p, hsa-miR-6797-5p, hsa-miR-6798-5p, hsa-miR-6799-5p, hsa-miR-6801-3p, hsa-miR-6803-5p, hsa-miR-6805-3p, hsa-miR-6805-5p, hsa-miR-6806-3p, hsa-miR-6808-5p, hsa-miR-6810-3p, hsa-miR-6813-5p, hsa-miR-6814-3p, hsa-miR-6814-5p, hsa-miR-6815-5p, hsa-miR-6816-5p,
hsa-miR-6818-5p, hsa-miR-6820-5p, hsa-miR-6822-5p, hsa-miR-6827-3p, hsa-miR-6828-5p, hsa-miR-6830-3p, hsa-miR-6830-5p, hsa-miR-6833-3p, hsa-miR-6835-5p, hsa-miR-6836-5p, hsa-miR-6838-5p, hsa-miR-6840-3p, hsa-miR-6842-5p, hsa-miR-6843-3p, hsa-miR-6845-3p, hsa-miR-6846-5p, hsa-miR-6848-3p, hsa-miR-6848-5p, hsa-miR-6849-3p, hsa-miR-6851-5p, hsa-miR-6853-5p, hsa-miR-6854-5p, hsa-miR-6858-3p, hsa-miR-6860, hsa-miR-6864-3p,
hsa-miR-6865-5p, hsa-miR-6866-3p, hsa-miR-6867-3p, hsa-miR-6867-5p, hsa-miR-6869-3p, hsa-miR-6869-5p, hsa-miR-6870-5p, hsa-miR-6872-5p, hsa-miR-6873-3p, hsa-miR-6873-5p, hsa-miR-6874-3p, hsa-miR-6875-3p, hsa-miR-6876-5p, hsa-miR-6878-5p, hsa-miR-6879-5p, hsa-miR-6880-5p, hsa-miR-6881-3p, hsa-miR-6883-5p, hsa-miR-6884-5p, hsa-miR-6885-3p, hsa-miR-6887-5p, hsa-miR-6888-5p, hsa-miR-6890-3p, hsa-miR-6893-5p, hsa-miR-6894-5p,
hsa-miR-6895-3p, hsa-miR-7-1-3p, hsa-miR-7-5p, hsa-miR-7106-5p, hsa-miR-7107-3p, hsa-miR-7108-3p, hsa-miR-711, hsa-miR-7110-5p, hsa-miR-7111-3p, hsa-miR-7111-5p, hsa-miR-7113-3p, hsa-miR-7152-5p, hsa-miR-7154-3p, hsa-miR-7154-5p, hsa-miR-7157-5p, hsa-miR-7160-5p, hsa-miR-7161-5p, hsa-miR-744-5p, hsa-miR-758-5p, hsa-miR-761, hsa-miR-765, hsa-miR-766-5p, hsa-miR-7705, hsa-miR-7843-5p, hsa-miR-7847-3p,
hsa-miR-7854-3p, hsa-miR-7856-5p, hsa-miR-7973, hsa-miR-7977, hsa-miR-802, hsa-miR-8055, hsa-miR-8057, hsa-miR-8060, hsa-miR-8071, hsa-miR-8072, hsa-miR-8073, hsa-miR-8075, hsa-miR-8077, hsa-miR-8081, hsa-miR-8082, hsa-miR-8085, hsa-miR-8087, hsa-miR-8485, hsa-miR-873-5p, hsa-miR-876-3p, hsa-miR-877-3p, hsa-miR-885-3p, hsa-miR-885-5p, hsa-miR-887-5p, hsa-miR-889-3p,
hsa-miR-890, hsa-miR-891a-3p, hsa-miR-9-5p, hsa-miR-922, hsa-miR-924, hsa-miR-92a-1-5p, hsa-miR-92a-3p, hsa-miR-92b-3p, hsa-miR-93-5p, hsa-miR-939-3p, hsa-miR-940, hsa-miR-941, hsa-miR-95-3p, hsa-miR-9500, hsa-miR-96-3p, hsa-miR-98-5p

microRNA set: regulation of cell differentiation (GO:0045595)
